GO term: trans, trans-farnesyl diphosphate biosynthetic process
Species: Aspergillus nidulans FGSC A4
Database: Gene Ontology annotations
Description: The chemical reactions and pathways resulting in the formation of 2-trans,6-trans-farnesyl diphosphate from prenyl diphosphate.
Identifier: GO:0045337
Synonyms: farnesyl diphosphate anabolism; farnesyl diphosphate biosynthesis; farnesyl diphosphate formation; farnesyl diphosphate synthesis
Parent terms: is a phospholipid biosynthetic process; is a terpenoid biosynthetic process; is a farnesyl diphosphate metabolic process; is a dimethylallyl diphosphate metabolic process
Aspect: biological process
Evidence codes: IBA biological aspect of ancestor; IEA electronic annotation

Genes annotated directly (3):
- erg20 (bifunctional (2E,6E)-farnesyl diphosphate synthase/dimethylallyltranstransferase): involved in, IBA
- idi1 (isopentenyl-diphosphate delta-isomerase IDI1): involved in, IEA
- ANIA_10340 (trans-hexaprenyltranstransferase): involved in, IEA
